Disease: extrinsic cardiomyopathy
Species: Mus musculus
Database: Rat Genome Database disease ontology annotations
Description: A cardiomyopathy that is characterized by the pathology occurring outside of the myocardium.
Identifier: DOID:3978
Parent terms: is a cardiomyopathy
Child terms with annotated genes: alcoholic cardiomyopathy (11); myocarditis (121); ischemic cardiomyopathy (1)
Evidence codes: IAGP association of genotype and phenotype

Genes annotated directly (1):
- Pfkfb3 (6-phosphofructo-2-kinase/fructose-2,6-biphosphatase 3): IAGP from MouseDO

Further genes annotated to more specific terms (131):
- Ace (angiotensin I converting enzyme)
- Adam17 (a disintegrin and metallopeptidase domain 17)
- Adar (adenosine deaminase, RNA-specific)
- Adipoq (adiponectin, C1Q and collagen domain containing)
- Adrb2 (adrenergic receptor, beta 2)
- Ager (advanced glycosylation end product-specific receptor)
- Agt (angiotensinogen)
- Atg3 (autophagy related 3)
- Atg7 (autophagy related 7)
- Bag3 (BCL2-associated athanogene 3)
- Becn1 (beclin 1, autophagy related)
- Calca (calcitonin/calcitonin-related polypeptide, alpha)
- Camp (cathelicidin antimicrobial peptide)
- Casp3 (caspase 3)
- Casp8 (caspase 8)
- Casp9 (caspase 9)
- Cast (calpastatin)
- Cav1 (caveolin 1, caveolae protein)
- Cav2 (caveolin 2)
- Ccl2 (C-C motif chemokine ligand 2)
- Ccl7 (C-C motif chemokine ligand 7)
- Ccn1 (cellular communication network factor 1)
- Cd1d1 (CD1d1 antigen)
- Cd27 (CD27 antigen)
- Cd274 (CD274 antigen)
- Cd28 (CD28 antigen)
- Cd40 (CD40 antigen)
- Cd40lg (CD40 ligand)
- Cd55 (CD55 molecule, decay accelerating factor for complement)
- Cd70 (CD70 antigen)
- Cd80 (CD80 antigen)
- Cd86 (CD86 antigen)
- Cd8a (CD8 subunit alpha)
- Ciita (class II transactivator)
- Cma1 (chymase 1, mast cell)
- Col1a1 (collagen, type I, alpha 1)
- Col5a2 (collagen, type V, alpha 2)
- Crp (C-reactive protein, pentraxin-related)
- Ctla4 (cytotoxic T-lymphocyte-associated protein 4)
- Cx3cl1 (C-X3-C motif chemokine ligand 1)
- Cxcl10 (C-X-C motif chemokine ligand 10)
- Cxcr3 (C-X-C motif chemokine receptor 3)
- Cyp11b2 (cytochrome P450, family 11, subfamily b, polypeptide 2)
- Dmd (dystrophin, muscular dystrophy)
- Dnm1l (dynamin 1-like)
- Dot1l (DOT1 like histone lysine methyltransferase)
- Dsp (desmoplakin)
- Egfr (epidermal growth factor receptor)
- F3 (coagulation factor III, tissue factor)
- Fgl2 (fibrinogen-like protein 2)
- Foxp3 (forkhead box P3)
- Gja1 (gap junction protein, alpha 1)
- Grk2 (G protein-coupled receptor kinase 2)
- Gsn (gelsolin)
- H2-Aa (histocompatibility 2, class II antigen A, alpha)
- H2-Ab1 (histocompatibility 2, class II antigen A, beta 1)
- Hamp (hepcidin antimicrobial peptide)
- Hmgb1 (high mobility group box 1)
- Hspa5 (heat shock protein family A (Hsp70) member 5)
- Icam1 (intercellular adhesion molecule 1)
- Icos (inducible T cell co-stimulator)
- Ido1 (indoleamine 2,3-dioxygenase 1)
- Ifnb1 (interferon beta 1, fibroblast)
- Ifng (interferon gamma)
- Il10 (interleukin 10)
- Il13 (interleukin 13)
- Il17a (interleukin 17A)
- Il1rn (interleukin 1 receptor antagonist)
- Il21 (interleukin 21)
- Il22 (interleukin 22)
- Il33 (interleukin 33)
- Il6 (interleukin 6)
- Irak1 (interleukin-1 receptor-associated kinase 1)
- Irf5 (interferon regulatory factor 5)
- Itgb2 (integrin beta 2)
- Kcna5 (potassium voltage-gated channel, shaker-related subfamily, member 5)
- Lcn2 (lipocalin 2)
- Lmna (lamin A)
- Mif (macrophage migration inhibitory factor (glycosylation-inhibiting factor))
- Mir146b (microRNA 146b)
- Mir21a (microRNA 21a)
- Mmp12 (matrix metallopeptidase 12)
- Mmp2 (matrix metallopeptidase 2)
- Mmp9 (matrix metallopeptidase 9)
- Myh6 (myosin, heavy polypeptide 6, cardiac muscle, alpha)
- n-TUtca2 (nuclear encoded tRNA selenocysteine 2 (anticodon TCA))
- Nos1 (nitric oxide synthase 1, neuronal)
- Nrg1 (neuregulin 1)
- Pdcd1 (programmed cell death 1)
- Pik3cg (phosphatidylinositol-4,5-bisphosphate 3-kinase catalytic subunit gamma)
- Plau (plasminogen activator, urokinase)
- Pparg (peroxisome proliferator activated receptor gamma)
- Ppia (peptidylprolyl isomerase A)
- Prf1 (perforin 1 (pore forming protein))
- Prkaa2 (protein kinase, AMP-activated, alpha 2 catalytic subunit)
- Ptger4 (prostaglandin E receptor 4 (subtype EP4))
- Ptgs2 (prostaglandin-endoperoxide synthase 2)
- Raf1 (Raf1 proto-oncogene, serine/threonine kinase)
- Reg3b (regenerating islet-derived 3 beta)
- Ripk1 (receptor (TNFRSF)-interacting serine-threonine kinase 1)
- Rorc (RAR-related orphan receptor gamma)
- Rps6 (ribosomal protein S6)
- Rxra (retinoid X receptor alpha)
- S100a8 (S100 calcium binding protein A8 (calgranulin A))
- S100a9 (S100 calcium binding protein A9 (calgranulin B))
- Sele (selectin, endothelial cell)
- Sirt1 (sirtuin 1)
- Slc22a3 (solute carrier family 22 (organic cation transporter), member 3)
- Slc22a4 (solute carrier family 22 (organic cation transporter), member 4)
- Slc22a5 (solute carrier family 22 (organic cation transporter), member 5)
- Slc25a4 (solute carrier family 25 (mitochondrial carrier, adenine nucleotide translocator), member 4)
- Smad3 (SMAD family member 3)
- Spp1 (secreted phosphoprotein 1)
- Srebf1 (sterol regulatory element binding transcription factor 1)
- Srf (serum response factor)
- Stat6 (signal transducer and activator of transcription 6)
- Tnf (tumor necrosis factor)
- Tnfrsf11a (tumor necrosis factor receptor superfamily, member 11a, NFKB activator)
- Tnfrsf11b (tumor necrosis factor receptor superfamily, member 11b (osteoprotegerin))
- Tnfrsf4 (tumor necrosis factor receptor superfamily, member 4)
- Tnfrsf8 (tumor necrosis factor receptor superfamily, member 8)
- Tnfrsf9 (tumor necrosis factor receptor superfamily, member 9)
- Tnfsf11 (tumor necrosis factor (ligand) superfamily, member 11)
- Tnfsf4 (tumor necrosis factor (ligand) superfamily, member 4)
- Tnfsf8 (tumor necrosis factor (ligand) superfamily, member 8)
- Tnfsf9 (tumor necrosis factor (ligand) superfamily, member 9)
- Tnni3 (troponin I, cardiac 3)
- Tnxb (tenascin XB)
- Txn1 (thioredoxin 1)
- Vcam1 (vascular cell adhesion molecule 1)
- Zc3h12a (zinc finger CCCH type containing 12A)
